MCM7
Saccharomyces cerevisiae, YeastEnrichr library PPI Hubs BioGRID 2018

Set type: interaction partners of the named gene

Genes (70):
ADH1 ARP2 BMH1 CCR4 CDC19 CDC45 CDC6 CDC7 CMR1 CSM1 CSM3 CTF4 DBF4 DEF1 ENO2 ERG26 GID7 GID8 GPM1 HHT1 HHT2 HSP60 HTA2 IME2 ISW1
MCM1 MCM10 MCM2 MCM3 MCM4 MCM5 MCM6 MCM7 MET30 MMS22 MPT5 MRC1 NAB2 ORC1 ORC2 PDC1 PFK2 PGK1 POL1 PSA1 PSF1 PSF2 PSF3 PUF2 RMD5
RPL25 RPP1A RPS3 RPS5 SIR2 SLD2 SLD3 SLD5 SPT10 SPT16 SPT21 SSA2 SSB1 SSB2 TAH11 TPI1 VID24 VID30 YEF3 YTA7
